Organism: Homo sapiens
Source: Harmonizome dataset PFOCR Pathway Figure Associations 2024
Set type: pathway
Association: protein-pathway associations extracted from figures in published literature
Measurement: association by literature curation

Genes (7):
- LHX2 (LIM homeobox 2)
- MYC (MYC proto-oncogene, bHLH transcription factor)
- OTX2 (orthodenticle homeobox 2)
- PAX6 (paired box 6)
- SIX3 (SIX homeobox 3)
- SOX2 (SRY-box transcription factor 2)
- ZIC2 (Zic family zinc finger 2)

Gene set: PMC2641000__F4
Cell-Autonomous Requirement for Rx Function in the Mammalian Retina and Posterior Pituitary (Pathway Figure Optical Character Recognition, )
Study: PMC2641000
Link: https://pfocr.wikipathways.org/figures/PMC2641000__F4.html
